GO term: positive regulation of toll-like receptor 9 signaling pathway
Species: Homo sapiens
Database: Gene Ontology annotations
Description: Any process that activates or increases the frequency, rate, or extent of toll-like receptor 9 signaling pathway.
Identifier: GO:0034165
Synonyms: positive regulation of TLR9 signaling pathway; positive regulation of toll-like receptor 9 signalling pathway
Parent terms: is a regulation of toll-like receptor 9 signaling pathway; is a positive regulation of pattern recognition receptor signaling pathway; is a positive regulation of intracellular signal transduction
Regulates: positively regulates toll-like receptor 9 signaling pathway
Aspect: biological process
Evidence codes: IDA direct assay; IEA electronic annotation; IMP mutant phenotype; ISS sequence or structural similarity

Genes annotated directly (12):
- SLC15A4 (solute carrier family 15 member 4): involved in, IMP PMID:25238095; IDA PMID:37527038; IEA
- ZDHHC3 (zDHHC palmitoyltransferase 3): involved in, IDA PMID:38169466
- HMGB1 (high mobility group box 1): involved in, ISS
- LYN (LYN proto-oncogene, Src family tyrosine kinase): involved in, IDA PMID:40980882
- RTN4 (reticulon 4): involved in, ISS; IEA
- SYK (spleen associated tyrosine kinase): involved in, IDA PMID:40980882
- RSAD2 (radical S-adenosyl methionine domain containing 2): involved in, ISS; IEA
- TLR9 (toll like receptor 9): involved in, IEA
- TASL (TLR adaptor interacting with endolysosomal SLC15A4): involved in, IDA PMID:37527038
- ADCY7 (adenylate cyclase 7): involved in, ISS; IEA
- EGFR (epidermal growth factor receptor): involved in, IDA PMID:40980882
- MSR1 (macrophage scavenger receptor 1): involved in, IDA PMID:40980882

Complexes and other annotated entities (1):
- TASL-SLC15A4, endolysosomal TLR signalling complex: involved in, IDA PMID:37527038
